SUMOylation of DNA methylation proteins
Rattus norvegicus, Reactome, Enrichment Map gene sets

Identifier: 10186357
Note: members projected from human orthologs

Genes (4):
Sumo1, Dnmt1, Ube2i, Dnmt3b
